Organism: Homo sapiens
Source: Harmonizome dataset Guide to Pharmacology Chemical Ligands of Receptors
Set type: ligand (chemical)
Association: receptor-ligand (chemical) associations by expert curation
Measurement: association by literature curation

Genes (8):
- KCNB1 (potassium voltage-gated channel subfamily B member 1)
- KCNK10 (potassium two pore domain channel subfamily K member 10)
- KCNK12 (potassium two pore domain channel subfamily K member 12)
- KCNK13 (potassium two pore domain channel subfamily K member 13)
- KCNK15 (potassium two pore domain channel subfamily K member 15)
- KCNK2 (potassium two pore domain channel subfamily K member 2)
- KCNK3 (potassium two pore domain channel subfamily K member 3)
- KCNK9 (potassium two pore domain channel subfamily K member 9)

Gene set: halothane
A haloalkane comprising ethane having three flouro substituents at the 1-position as well as bromo- and chloro substituents at the 2-position. (Chemical Entities of Biological Interest Ontology, CHEBI_5615)
Link: http://www.guidetopharmacology.org/GRAC/LigandDisplayForward?ligandId=2401
